Organism: Homo sapiens
Source: Enrichr library GeDiPNet 2023
Set type: genes associated with a disease
Resource: http://gedipnet.bicnirrh.res.in/

Genes (9):
KRAS, TCIRG1, DDX41, SRP54, GFI1, NRAS, G6PC3, ELANE, SLC35A2

Set: Monocytosis
